Organism: Rattus norvegicus
Source: MSigDB C2, Enrichment Map gene sets
Note: members projected from human orthologs

Genes (15):
- C3 (complement C3)
- C5 (complement C5)
- C6 (complement C6)
- Icam1 (intercellular adhesion molecule 1)
- Il1a (interleukin 1 alpha)
- Il6 (interleukin 6)
- Itga4 (integrin subunit alpha 4)
- Itgal (integrin subunit alpha L)
- Itgb1 (integrin subunit beta 1)
- Itgb2 (integrin subunit beta 2)
- Kng2l1 (kininogen 2-like 1)
- Selp (selectin P)
- Selplg (selectin P ligand)
- Tnf (tumor necrosis factor)
- Vcam1 (vascular cell adhesion molecule 1)

Pathway: BIOCARTA_LAIR_PATHWAY
